Organism: Mus musculus
Source: Gene Ontology annotations
Aspect: biological process
Evidence codes: IDA direct assay; IEA electronic annotation; IMP mutant phenotype; ISO sequence orthology

Genes annotated directly (6):
- Aard (alanine and arginine rich domain containing protein): acts upstream of or within, IDA PMID:27959439
- Adh1 (alcohol dehydrogenase 1 (class I)): acts upstream of or within, IDA PMID:8973327
- Cflar (CASP8 and FADD-like apoptosis regulator): involved in, ISO; IEA
- Gba1 (glucosylceramidase beta 1): involved in, ISO; IEA
- Nkx3-1 (NK3 homeobox 1): involved in, IMP PMID:9142502
- Pln (phospholamban): involved in, ISO; IEA

Genes annotated directly: involved in, IEA (27):
Psph, Mstn, Uts2, Edn1, Hoxa10, Tbxa2r, Srd5a2, Cbl, Avp, Tspo, Ca9, Cad, Epo, Slco1a1, Ar, Calr, Hoxb13, Hoxa13, Hoxd13, Kcnj11, Defb1, Gnrh1, Hoxa11, Hmgcs2, Dusp1,
Gpi1, Csnk2a1

Genes annotated directly: involved in, ISO (4):
Cacna1b Cdk4 Esr2 Hsf1

Further genes annotated to more specific terms (7):
- Spp1 (secreted phosphoprotein 1)
- Mup11 (major urinary protein 11)
- Ncf1 (neutrophil cytosolic factor 1)
- Akr1c18 (aldo-keto reductase family 1, member C18)
- Rnf4 (ring finger protein 4)
- Mup1 (major urinary protein 1)
- Elk1 (ETS transcription factor ELK1)

GO term: response to testosterone
Any process that results in a change in state or activity of a cell or an organism (in terms of movement, secretion, enzyme production, gene expression, etc.) as a result of a testosterone stimulus.
Identifier: GO:0033574
Synonyms: response to testosterone stimulus
Parent terms: is a response to lipid; is a response to ketone
Child terms with annotated genes: cellular response to testosterone stimulus (8)
